Relations of Homo sapiens DTX1 in curated interaction databases, through Pathway Commons

DTX1 interacts with ARRB1 (BioGRID) [PMID 31822496]; CFLAR (BioGRID) [PMID 29374180]; CRK (IntAct) [PMID 17474147]; DEFA5 (IntAct/BioGRID) [PMID 21988832]; DTX2 (HPRD) [PMID 11226752]; DTX3 (HPRD) [PMID 11226752]; DTX3L (BioGRID/HPRD) [PMID 12670957]; DTX4 (BioGRID) [PMID 32937373]; DVL2 (BioGRID) [PMID 34299191]; EGR2 (BioGRID) [PMID 19592273]; EIF3A (DIP) [PMID 21124883]; EIF3F (BioGRID) [PMID 21124883]; EP300 (BioGRID/HPRD) [PMID 11564735]; G3BP1 (IntAct/BioGRID) [PMID 21988832]; GRB2 (BioGRID/HPRD) [PMID 9590294]; ITCH (IntAct/BioGRID/HPRD) [PMID 17028573, 18628966]; MAP3K1 (BioGRID) [PMID 15684388]; NOTCH1 (BioGRID/HPRD) [PMID 11226752, 11564735, 11731257, 11869684, 17573339, 20208568 and 1 more]; NOTCH2 (HPRD) [PMID 9244302]; PRKAR1A (IntAct/BioGRID) [PMID 32296183]; RIGI (BioGRID) [PMID 32513696]; RPRD1A (BioGRID) [PMID 34921137]; TAX1BP3 (BioGRID) [PMID 23395680]; TMEM126A (BioGRID) [PMID 32937373]; TOMM20 (BioGRID) [PMID 32937373].
DTX1 interacts with UBC (IntAct) [PMID 17028573]; UBE2C (IntAct/BioGRID) [PMID 19690564]; UBE2D1 (IntAct/BioGRID) [PMID 19690564]; UBE2D2 (IntAct/BioGRID) [PMID 19690564, 32948590]; UBE2D3 (IntAct/BioGRID) [PMID 19690564]; UBE2D4 (IntAct/BioGRID) [PMID 19690564]; UBE2E1 (IntAct/BioGRID) [PMID 19690564]; UBE2N (IntAct/BioGRID) [PMID 19690564]; UBE2U (IntAct/BioGRID) [PMID 19690564]; USP27X (BioGRID) [PMID 35044632].